Organism: Homo sapiens
Source: Human Phenotype Ontology gene annotations

Genes with this phenotype in their diseases (248):
- PEX13: Zellweger syndrome (ORPHA:912, very frequent)
- COG7: COG7-congenital disorder of glycosylation (OMIM:608779, 5/5)
- RNU4ATAC: microcephalic osteodysplastic primordial dwarfism type I (OMIM:210710, 1/10)
- SUCLG1: mitochondrial DNA depletion syndrome 9 (OMIM:245400, 1/2)
- DCX: lissencephaly type 1 due to doublecortin gene mutation (OMIM:300067)
- PEX10: Zellweger syndrome (ORPHA:912, very frequent)
- GBA1: Fetal Gaucher disease (ORPHA:85212, very frequent); Gaucher disease type II (OMIM:230900, 1/2)
- MADD: deeah syndrome (OMIM:619004, 1/14)
- LMNA: Congenital muscular dystrophy due to LMNA mutation (ORPHA:157973, occasional)
- CDK5: lissencephaly 7 with cerebellar hypoplasia (OMIM:616342)
- COX16: mitochondrial complex IV deficiency, nuclear type 22 (OMIM:619355, 2/2)
- NSF: developmental and epileptic encephalopathy 96 (OMIM:619340, 1/2)
- PMS2: Lynch syndrome (ORPHA:144, frequent)
- OAS1: pulmonary alveolar proteinosis with hypogammaglobulinemia (OMIM:618042, 2/5)
- PEX12: Zellweger syndrome (ORPHA:912, very frequent)
- DPM2: congenital muscular dystrophy with intellectual disability and severe epilepsy (OMIM:615042)
- NADK2: progressive encephalopathy with leukodystrophy due to DECR deficiency (OMIM:616034)
- LAMC2: junctional epidermolysis bullosa Herlitz type (OMIM:226700); epidermolysis bullosa, junctional 3B, severe (OMIM:619786, 2/2)
- ACTG2: Megacystis-microcolon-intestinal hypoperistalsis syndrome (ORPHA:2241, occasional)
- STAT2: pseudo-TORCH syndrome 3 (OMIM:618886, 2/2)
- AFF3: KINSSHIP syndrome (OMIM:619297, 1/18)
- ITPA: developmental and epileptic encephalopathy, 35 (OMIM:616647)
- MPDU1 (mannose-P-dolichol utilization defect 1): MPDU1-congenital disorder of glycosylation (OMIM:609180, 1/3)
- LHX4: Pituitary stalk interruption syndrome (ORPHA:95496, occasional)
- PMM2: PMM2-congenital disorder of glycosylation (OMIM:212065, 4/20)
- NPC2: Niemann-Pick disease, type C2 (OMIM:607625, 4/8)
- PSAP (prosaposin): Encephalopathy due to prosaposin deficiency (ORPHA:139406, very frequent); combined PSAP deficiency (OMIM:611721, 2/2); Krabbe disease due to saposin A deficiency (OMIM:611722, 1/1)
- ZNFX1: immunodeficiency 91 and hyperinflammation (OMIM:619644, 7/15)
- CNTN1: Compton-North congenital myopathy (OMIM:612540)
- PEX2: peroxisome biogenesis disorder 5A (Zellweger) (OMIM:614866, 2/4); Zellweger syndrome (ORPHA:912, very frequent)
- GPC4: Simpson-Golabi-Behmel syndrome (ORPHA:373, frequent)
- ATRX: X-linked alpha-thalassemia-intellectual disability syndrome (ORPHA:847, occasional)
- ECHS1: mitochondrial short-chain Enoyl-Coa hydratase 1 deficiency (OMIM:616277, 2/2)
- PTF1A (pancreas associated transcription factor 1a): permanent neonatal diabetes mellitus-pancreatic and cerebellar agenesis syndrome (OMIM:609069, 1/1)
- TRMU: acute infantile liver failure due to synthesis defect of mtDNA-encoded proteins (OMIM:613070, 4/13)
- SCN4A: Hyperkalemic periodic paralysis (ORPHA:682, occasional)
- PSAT1: PSAT deficiency (OMIM:610992, 1/2)
- FXR1: myopathy, congenital, with respiratory insufficiency and bone fractures (OMIM:618822, 1/4)
- SCYL2: arthrogryposis multiplex congenita 4, neurogenic, with agenesis of the corpus callosum (OMIM:618766, 3/6)
- ERCC6: COFS syndrome (ORPHA:1466, very frequent)
- LIPA (lipase A, lysosomal acid type): Wolman disease (OMIM:620151, 3/3); lysosomal acid lipase deficiency (OMIM:278000)
- NDUFV2 (NADH:ubiquinone oxidoreductase core subunit V2): mitochondrial complex I deficiency, nuclear type 7 (OMIM:618229, 1/1)
- GRIP1: Fraser syndrome (ORPHA:2052, occasional)
- WASHC5: 3C syndrome (ORPHA:7, frequent)
- CDC40: pontocerebellar hypoplasia, type 15 (OMIM:619302, 3/9)
- DPH1: developmental delay with short stature, dysmorphic facial features, and sparse hair 1 (OMIM:616901, 1/8)
- GRM7: neurodevelopmental disorder with seizures, hypotonia, and brain imaging abnormalities (OMIM:618922, 4/11)
- AP1S1: MEDNIK syndrome (OMIM:609313, 1/6)
- PEX16: peroxisome biogenesis disorder 8A (Zellweger) (OMIM:614876); Zellweger syndrome (ORPHA:912, very frequent)
- ACOX1: Peroxisomal acyl-CoA oxidase deficiency (ORPHA:2971, frequent)
- LMOD1: Megacystis-microcolon-intestinal hypoperistalsis syndrome (ORPHA:2241, occasional)
- PPCS (phosphopantothenoylcysteine synthetase): cardiomyopathy, dilated, 2c (OMIM:618189, 1/5)
- NDUFS4: mitochondrial complex I deficiency, nuclear type 1 (OMIM:252010, 2/2)
- LRPPRC: congenital lactic acidosis, Saguenay-Lac-Saint-Jean type (OMIM:220111, 3/10)
- SMO: congenital hypothalamic hamartoma syndrome (OMIM:241800, frequent)
- BMPR1B: Acromesomelic dysplasia, Grebe type (ORPHA:2098, occasional)
- SLC25A24: Fontaine progeroid syndrome (OMIM:612289, 2/4)
- VPS33B: arthrogryposis, renal dysfunction, and cholestasis 1 (OMIM:208085)
- HDAC6: X-linked dominant chondrodysplasia, Chassaing-Lacombe type (ORPHA:163966, frequent)
- SFTPB: surfactant metabolism dysfunction, pulmonary, 1 (OMIM:265120, 12/15)
- ALPL (alkaline phosphatase, biomineralization associated): infantile hypophosphatasia (OMIM:241500)
- CRYAB: fatal infantile hypertonic myofibrillar myopathy (OMIM:613869, 7/8)
- PLXND1: Moebius syndrome (ORPHA:570, occasional)
- NFU1: multiple mitochondrial dysfunctions syndrome 1 (OMIM:605711, 1/4)
- CRIPT: Rothmund-Thomson syndrome type 3 (OMIM:615789, 1/2)
- ACAD9: acyl-CoA dehydrogenase 9 deficiency (OMIM:611126, 1/4)
- SIK1 (salt inducible kinase 1): developmental and epileptic encephalopathy, 30 (OMIM:616341, 2/6)
- EFL1: Shwachman-Diamond syndrome 2 (OMIM:617941, 1/6)
- PEX6: peroxisome biogenesis disorder 4A (Zellweger) (OMIM:614862, 1/1); Zellweger syndrome (ORPHA:912, very frequent)
- PPIL1: pontocerebellar hypoplasia, type 14 (OMIM:619301, 3/9)
- FGA: congenital afibrinogenemia (OMIM:202400, 2/10)
- FARS2: combined oxidative phosphorylation defect type 14 (OMIM:614946, 1/2)
- MYO5B: microvillus inclusion disease (OMIM:251850)
- FRAS1: Fraser syndrome (ORPHA:2052, occasional)
- PLEC: junctional epidermolysis bullosa with pyloric atresia (OMIM:226730, 2/2)
- PEX3: peroxisome biogenesis disorder 10A (Zellweger) (OMIM:614882); Zellweger syndrome (ORPHA:912, very frequent)
- EPCAM: Lynch syndrome (ORPHA:144, frequent)
- CRLF1: Crisponi syndrome (ORPHA:1545, very frequent)
- DHCR7: Smith-Lemli-Opitz syndrome (OMIM:270400, 1/1)
- TRMT10C: combined oxidative phosphorylation defect type 30 (OMIM:616974, 2/2)
- PEX26: peroxisome biogenesis disorder 7A (Zellweger) (OMIM:614872, 4/4); Zellweger syndrome (ORPHA:912, very frequent)
- KIF20A: cardiomyopathy, familial restrictive, 6 (OMIM:619433, 2/2)
- FREM2: Fraser syndrome (ORPHA:2052, occasional)
- LIPT1 (lipoyltransferase 1): lipoyl transferase 1 deficiency (OMIM:616299)
- FGG: congenital afibrinogenemia (OMIM:202400, 2/10)
- COX5A: mitochondrial complex IV deficiency, nuclear type 20 (OMIM:619064, 1/2)
- NADSYN1: vertebral, cardiac, renal, and limb defects syndrome 3 (OMIM:618845)
- JAM3: porencephaly-microcephaly-bilateral congenital cataract syndrome (OMIM:613730, 1/6)
- PEX19: Zellweger syndrome (ORPHA:912, very frequent)
- GPC3: Simpson-Golabi-Behmel syndrome (ORPHA:373, frequent)
- MESP2: spondylocostal dysostosis 1, autosomal recessive (OMIM:277300)
- NDUFA2: mitochondrial complex I deficiency, nuclear type 13 (OMIM:618235, 1/1)
- COASY: pontocerebellar hypoplasia, type 12 (OMIM:618266, 1/1)
- FAM20C: lethal osteosclerotic bone dysplasia (OMIM:259775, 7/7)
- ERCC2: COFS syndrome (ORPHA:1466, very frequent); trichothiodystrophy 1, photosensitive (OMIM:601675, 4/11)
- ASXL3: Bainbridge-Ropers syndrome (OMIM:615485, 1/4)
- MSH2: Lynch syndrome (ORPHA:144, frequent)
- EXTL3: immunoskeletal dysplasia with neurodevelopmental abnormalities (OMIM:617425, 3/9)
- MRPL44: infantile hypertrophic cardiomyopathy due to MRPL44 deficiency (OMIM:615395, 1/2)
- PRPS1: Arts syndrome (OMIM:301835)
- SLC25A46: pontocerebellar hypoplasia, type 1E (OMIM:619303, 4/4)
- DOLK: DK1-congenital disorder of glycosylation (OMIM:610768, 4/4)
- NXN: Autosomal recessive Robinow syndrome (ORPHA:1507, occasional)
- LAMB3: junctional epidermolysis bullosa Herlitz type (OMIM:226700)
- ALG8: ALG8-congenital disorder of glycosylation (OMIM:608104, 2/3)
- KRAS (KRas proto-oncogene, GTPase): Lynch syndrome (ORPHA:144, frequent)
- FAM111A: osteocraniostenosis (OMIM:602361, 4/5)
- PEX11B: Zellweger syndrome (ORPHA:912, very frequent)
- GLB1: GM1 gangliosidosis type 1 (OMIM:230500)
- GATC: combined oxidative phosphorylation deficiency 42 (OMIM:618839, 6/9)
- LIPT2: encephalopathy, neonatal severe, with lactic acidosis and brain abnormalities (OMIM:617668, 2/3)
- LTC4S: Leukotriene C4 Synthase Deficiency (OMIM:614037)
- ETHE1: ethylmalonic encephalopathy (OMIM:602473, 2/3)
- TPI1: triosephosphate isomerase deficiency (OMIM:615512, 1/2)
- DPH5: neurodevelopmental disorder with short stature, prominent forehead, and feeding difficulties (OMIM:620070, 1/5)
- HADHB: mitochondrial trifunctional protein deficiency 2 (OMIM:620300, 1/5)
- ELAC2: combined oxidative phosphorylation defect type 17 (OMIM:615440, 2/5)
- LAT: severe combined immunodeficiency due to LAT deficiency (OMIM:617514, 1/3)
- COX11: mitochondrial complex IV deficiency, nuclear type 23 (OMIM:620275, 2/2)
- SMARCD2: specific granule deficiency 2 (OMIM:617475, 1/4)
- SNRPB: Cerebrocostomandibular syndrome (ORPHA:1393, frequent)
- TSEN2: pontocerebellar hypoplasia type 2B (OMIM:612389, 1/3)
- TSPYL1: Sudden infant death-dysgenesis of the testes syndrome (ORPHA:168593, very frequent)
- CRTAP: osteogenesis imperfecta type 7 (OMIM:610682)
- CRLS1: combined oxidative phosphorylation deficiency 57 (OMIM:620167, 2/4)
- HTRA2: 3-methylglutaconic aciduria type 8 (OMIM:617248, 4/5)
- PLVAP: diarrhea 10, protein-losing enteropathy type (OMIM:618183, 1/1)
- ITGA6: junctional epidermolysis bullosa with pyloric atresia (OMIM:226730, 2/2)
- AIMP2: leukodystrophy, hypomyelinating, 17 (OMIM:618006, 1/4)
- JPH2: cardiomyopathy, dilated, 2E (OMIM:619492, 2/4)
- VPS35L: Ritscher-Schinzel syndrome 3 (OMIM:619135, 1/2); 3C syndrome (ORPHA:7, frequent)
- TSEN54: pontocerebellar hypoplasia type 4 (OMIM:225753, 1/1)
- GDF5: acromesomelic dysplasia 2A (OMIM:200700); Acromesomelic dysplasia, Grebe type (ORPHA:2098, occasional)
- LTBP4: cutis laxa with severe pulmonary, gastrointestinal and urinary anomalies (OMIM:613177, 2/4)
- PET100: mitochondrial complex IV deficiency, nuclear type 12 (OMIM:619055, 4/10)
- SLC25A4: mitochondrial DNA depletion syndrome 12A (cardiomyopathic type), autosomal dominant (OMIM:617184, 3/7)
- VIPAS39 (VPS33B interacting protein, apical-basolateral polarity regulator, spe-39 homolog): arthrogryposis, renal dysfunction, and cholestasis 2 (OMIM:613404, 1/1)
- HSPG2: Schwartz-Jampel syndrome (ORPHA:800, occasional)
- WDR11: Pituitary stalk interruption syndrome (ORPHA:95496, occasional)
- GFAP: Alexander disease (OMIM:203450, 2/11)
- SCO2: cardioencephalomyopathy, fatal infantile, due to cytochrome c oxidase deficiency 1 (OMIM:604377, 3/3)
- GLDC: glycine encephalopathy 1 (OMIM:605899)
- TUFM: combined oxidative phosphorylation defect type 4 (OMIM:610678)
- POMT2: muscular dystrophy-dystroglycanopathy (congenital with brain and eye anomalies), type A2 (OMIM:613150, 2/3)
- DLL3: spondylocostal dysostosis 1, autosomal recessive (OMIM:277300)
- TNFRSF11A: autosomal recessive osteopetrosis 7 (OMIM:612301, 2/8)
- WT1 (WT1 transcription factor): Meacham Winn Culler Syndrome (OMIM:608978, 3/13)
- LMOD3: nemaline myopathy 10 (OMIM:616165, 6/21)
- EPG5: Vici syndrome (ORPHA:1493, very frequent)
- CD96: C syndrome (ORPHA:1308, occasional)
- ROBO1: Pituitary stalk interruption syndrome (ORPHA:95496, occasional)
- MLH1: Lynch syndrome (ORPHA:144, frequent)
- RMND1: combined oxidative phosphorylation defect type 11 (OMIM:614922, 12/15)
- ANTXR2: Juvenile hyaline fibromatosis (ORPHA:2028, frequent)
- CCDC22: 3C syndrome (ORPHA:7, frequent)
- KLHL40: nemaline myopathy 8 (OMIM:615348)
- MBTPS2: IFAP syndrome 1, with or without BRESHECK syndrome (OMIM:308205, 1/13)
- KRT5: epidermolysis bullosa simplex 2d, generalized, intermediate or severe, autosomal recessive (OMIM:619599, 1/2)
- CDON: Pituitary stalk interruption syndrome (ORPHA:95496, occasional)
- FLI1: Jacobsen syndrome (ORPHA:2308, occasional)
- NDUFAF3: mitochondrial complex I deficiency, nuclear type 18 (OMIM:618240, 5/5)
- ATP6AP1 (ATPase H+ transporting accessory protein 1): immunodeficiency 47 (OMIM:300972, 2/2)
- ALG14: myopathy, epilepsy, and progressive cerebral atrophy (OMIM:619036, 5/5)
- PEX14 (peroxisomal biogenesis factor 14): Zellweger syndrome (ORPHA:912, very frequent)
- ACTA1: congenital myopathy 2B (OMIM:620265, 4/7); congenital myopathy 2c, severe infantile, autosomal dominant (OMIM:620278, 3/4)
- SLC26A2: atelosteogenesis type II (OMIM:256050, 1/1)
- CRPPA: muscular dystrophy-dystroglycanopathy (congenital with brain and eye anomalies), type A, 7 (OMIM:614643, 3/5)
- RBM8A: thrombocytopenia-absent radius syndrome (OMIM:274000, 40%)
- MYL1: congenital myopathy with reduced type 2 muscle fibers (OMIM:618414, 1/2)
- TRIP11: Odontochondrodysplasia 1 (OMIM:184260, 3/10); Odontochondrodysplasia (ORPHA:166272, occasional)
- PIGA: multiple congenital anomalies-hypotonia-seizures syndrome 2 (OMIM:300868, 2/2)
- PIGY: hyperphosphatasia with impaired intellectual development syndrome 6 (OMIM:616809, 1/2)
- UBR1: Johanson-Blizzard syndrome (ORPHA:2315, occasional)
- ABCA3 (ATP binding cassette subfamily A member 3): interstitial lung disease due to ABCA3 deficiency (OMIM:610921, 2/21)
- DPYSL5: 3C syndrome (ORPHA:7, frequent)
- MRPS34: combined oxidative phosphorylation deficiency 32 (OMIM:617664, 2/6)
- ITGB4: junctional epidermolysis bullosa with pyloric atresia (OMIM:226730, 2/2)
- DYNLT2B: short-rib thoracic dysplasia 17 with or without polydactyly (OMIM:617405, 1/7)
- TGFBR2: Lynch syndrome (ORPHA:144, frequent)
- SMOC1: Microphthalmia with limb anomalies (ORPHA:1106, occasional)
- FGB: congenital afibrinogenemia (OMIM:202400, 2/10)
- MYL2: myopathy, myofibrillar, 12, infantile-onset, with cardiomyopathy (OMIM:619424, 13/13)
- NRAS: Neurocutaneous Melanosis (OMIM:249400)
- PAM16: autosomal recessive spondylometaphyseal dysplasia, Megarbane type (OMIM:613320, 1/4)
- PIGB: developmental and epileptic encephalopathy, 80 (OMIM:618580)
- NEB: arthrogryposis multiplex congenita-6 (OMIM:619334, 2/5)
- MSH6: Lynch syndrome (ORPHA:144, frequent)
- PMS1: Lynch syndrome (ORPHA:144, frequent)
- PEX5: Zellweger syndrome (ORPHA:912, very frequent)
- GPR161: Pituitary stalk interruption syndrome (ORPHA:95496, occasional)
- MYH11: Megacystis-microcolon-intestinal hypoperistalsis syndrome (ORPHA:2241, occasional)
- QRSL1: combined oxidative phosphorylation deficiency 40 (OMIM:618835, 6/9)
- NR1H4: cholestasis, progressive familial intrahepatic, 5 (OMIM:617049, 2/4)
- SUOX (sulfite oxidase): isolated sulfite oxidase deficiency (OMIM:272300)
- MYLK: Megacystis-microcolon-intestinal hypoperistalsis syndrome (ORPHA:2241, occasional)
- TTC7A: gastrointestinal defects and immunodeficiency syndrome 1 (OMIM:243150, 3/5)
- ORAI1: combined immunodeficiency due to ORAI1 deficiency (OMIM:612782, 4/6)
- ROR2 (ROR family WNT receptor 2): Autosomal recessive Robinow syndrome (ORPHA:1507, occasional)
- ADCY6: lethal congenital contracture syndrome 8 (OMIM:616287, 1/2)
- BRAT1: neonatal-onset encephalopathy with rigidity and seizures (OMIM:614498, 5/6)
- ACADVL: very long chain acyl-CoA dehydrogenase deficiency (OMIM:201475, 1/3)
- ERCC1: COFS syndrome (ORPHA:1466, very frequent)
- TOR1A (torsin family 1 member A): arthrogryposis multiplex congenita 5 (OMIM:618947, 1/1)
- AIMP1: leukodystrophy, hypomyelinating, 3 (OMIM:260600)
- COX10: mitochondrial complex IV deficiency, nuclear type 3 (OMIM:619046, 3/3)
- TSFM: fatal mitochondrial disease due to combined oxidative phosphorylation defect type 3 (OMIM:610505, 2/2)
- REV3L: Moebius syndrome (ORPHA:570, occasional)
- MRPS22: hypotonia with lactic acidemia and hyperammonemia (OMIM:611719)
- ERCC5: COFS syndrome (ORPHA:1466, very frequent)
- BOLA3: multiple mitochondrial dysfunctions syndrome 2 (OMIM:614299, 1/1)
- PQBP1: Hamel cerebro-palato-cardiac syndrome (ORPHA:93946, very frequent)
- DNM2: fetal akinesia-cerebral and retinal hemorrhage syndrome (OMIM:615368, 3/3)
- IKBKB: severe combined immunodeficiency due to IKK2 deficiency (OMIM:615592, 2/4)
- OCRL: Oculocerebrorenal syndrome of Lowe (ORPHA:534, occasional)
- C2orf69 (chromosome 2 open reading frame 69): combined oxidative phosphorylation deficiency 53 (OMIM:619423, 7/12)
- NUP214: encephalopathy, acute, infection-induced, susceptibility to, 9 (OMIM:618426, 1/3)
- EMG1: Bowen-Conradi syndrome (ORPHA:1270, very frequent)
- FANCB: Fanconi anemia complementation group B (OMIM:300514, 2/6)
- TFAM: mitochondrial DNA depletion syndrome 15 (hepatocerebral type) (OMIM:617156, 2/2)
- CPT2: carnitine palmitoyl transferase II deficiency, neonatal form (OMIM:608836, 1/1)
- ORC1: Meier-Gorlin syndrome 1 (OMIM:224690, 2/4)
- CD3G: combined immunodeficiency due to CD3gamma deficiency (OMIM:615607, 1/2)
- HESX1 (HESX homeobox 1): Pituitary stalk interruption syndrome (ORPHA:95496, occasional)
- ABCA12: autosomal recessive congenital ichthyosis 4B (OMIM:242500, 2/12)
- SLC25A19: Amish lethal microcephaly (ORPHA:99742, very frequent)
- PHOX2B: Haddad syndrome (ORPHA:99803, frequent)
- NFS1: combined oxidative phosphorylation deficiency 52 (OMIM:619386, 2/3)
- COG6 (component of oligomeric golgi complex 6): COG6-congenital disorder of glycosylation (OMIM:614576, 6/10)
- PIK3CA: Lynch syndrome (ORPHA:144, frequent)
- CLCF1: Crisponi syndrome (ORPHA:1545, very frequent)
- RAD51C: Fanconi anemia complementation group O (OMIM:613390, 1/3)
- ATP1A2: developmental and epileptic encephalopathy 98 (OMIM:619605, 1/6)
- RET: Haddad syndrome (ORPHA:99803, frequent)
- LIFR: Stüve-Wiedemann syndrome 1 (OMIM:601559, 3/6)
- FGFR3: achondroplasia (OMIM:100800, 1/1)
- LAMA3: junctional epidermolysis bullosa Herlitz type (OMIM:226700); epidermolysis bullosa, junctional 2B, severe (OMIM:619784, 1/1)
- RPL3L: cardiomyopathy, dilated, 2D (OMIM:619371, 4/6)
- ARX: X-linked lissencephaly with abnormal genitalia (ORPHA:452, frequent)
- PROKR2 (prokineticin receptor 2): Pituitary stalk interruption syndrome (ORPHA:95496, occasional)
- PEX1: Zellweger syndrome (ORPHA:912, very frequent)
- ASCL1: Haddad syndrome (ORPHA:99803, frequent)
- IDUA: Hurler syndrome (ORPHA:93473, frequent)
- SMPD4: neurodevelopmental disorder with microcephaly, arthrogryposis, and structural brain anomalies (OMIM:618622, 6/18)
- STX3: retinal dystrophy and microvillus inclusion disease (OMIM:619446, 2/10)
- TMEM70: TMEM70-related mitochondrial encephalo-cardio-myopathy (ORPHA:1194, frequent)
- TMEM260: structural heart defects and renal anomalies syndrome (OMIM:617478, 3/4)
- AARS2: combined oxidative phosphorylation defect type 8 (OMIM:614096, 1/2)
- ALG1: ALG1-congenital disorder of glycosylation (OMIM:608540, 1/1)

Phenotype: Death in infancy
Death within the first 24 months of life.
Identifier: HP:0001522
Synonyms: Infantile death; Lethal in infancy
Parent terms: is a Age of death
